# precatalytic spliceosome

Organism: Canis lupus familiaris
Source: Gene Ontology annotations
Aspect: cellular component
Evidence codes: IBA biological aspect of ancestor; IEA electronic annotation

A spliceosomal complex that is formed by the recruitment of a preassembled U5-containing tri-snRNP to the prespliceosome. Although all 5 snRNPs are present, the precatalytic spliceosome is catalytically inactive. The precatalytic spliceosome includes many proteins in addition to those found in the associated snRNPs.

Genes annotated directly: part of, IBA; IEA (17):
- SF3B4 (splicing factor 3b subunit 4)
- PRPF38A (pre-mRNA processing factor 38A)
- A0A8I3S472
- SNRNP35 (small nuclear ribonucleoprotein U11/U12 subunit 35)
- SART1 (spliceosome associated factor 1, recruiter of U4/U6.U5 tri-snRNP)
- WBP4 (WW domain binding protein 4)
- LSM8 (LSM8 homolog, U6 small nuclear RNA associated)
- A0A8I3PWT6
- LSM2 (LSM2 homolog, U6 small nuclear RNA and mRNA degradation associated)
- PRPF31 (pre-mRNA processing factor 31)
- LOC111098242 (small nuclear ribonucleoprotein G-like)
- SF3B5 (splicing factor 3b subunit 5)
- LSM3 (LSM3 homolog, U6 small nuclear RNA and mRNA degradation associated)
- SF3B2 (splicing factor 3b subunit 2)
- PRPF4 (pre-mRNA splicing tri-snRNP complex factor PRPF4)
- SNRNP70 (small nuclear ribonucleoprotein U1 subunit 70)
- RBMX2 (RNA binding motif protein X-linked 2)

Genes annotated directly: part of, IEA (32):
SNRPG, RBM17, BCAS2, SF3B1, SNRNP40, SNRNP27, RBM42, PRPF8, SNRPC, ZFR2, ILF3, ZC3H18, ZFR, PUF60, CRNKL1, EFTUD2, LOC119874741, STRBP, PRPF3, ACIN1, DDX23, A0A8I3PLW9, TXNL4A, PLRG1, SNRPB,
USP39, SF3A1, PRPF6, SMNDC1, SF3B3, SF3A2, SNRPA

Genes annotated directly: part of, IBA (7):
A0A8I3MN89, A0A8I3MYH2, A0A8I3P279, A0A8I3P8X0, LOC609886, SNRPD2, SNRPE

Further genes annotated to more specific terms (9):
- SNIP1 (Smad nuclear interacting protein 1)
- SNRNP48 (small nuclear ribonucleoprotein U11/U12 subunit 48)
- CWC22 (CWC22 spliceosome associated protein homolog)
- BUD13 (BUD13 homolog)
- SMU1 (SMU1 DNA replication regulator and spliceosomal factor)
- SCNM1 (sodium channel modifier 1)
- CENATAC (centrosomal AT-AC splicing factor)
- DHX16 (DEAH-box helicase 16)
- IK (IK cytokine)

Identifier: GO:0071011
Parent terms: is a spliceosomal complex
Child terms with annotated genes: U2-type precatalytic spliceosome (26); U12-type precatalytic spliceosome (20)
